Signature: Leukemia_Chng06_43genes
Species: Homo sapiens
Database: GeneSigDB
Description: Table 4. Genes with unique expression profile in MM The top 10 up- and down-regulated genes plus other genes of interest are shown
Tissue: Leukemia
Study organism: Human
Platform: Affymetrix human genome U133 (HG-U133A and HG-133B)
Source paper: PMID 16804116, Table41

Genes (41):
- AASDHPPT (aminoadipate-semialdehyde dehydrogenase-phosphopantetheinyl transferase)
- ARPC1B (actin related protein 2/3 complex subunit 1B)
- CAV1 (caveolin 1)
- CCND3 (cyclin D3)
- CD19 (CD19 molecule)
- CD52 (CD52 molecule)
- DDAH2 (DDAH family member 2, ADMA-independent)
- DEK (DEK proto-oncogene)
- DICER1 (dicer 1, ribonuclease III)
- DKK1 (dickkopf Wnt signaling pathway inhibitor 1)
- DST (dystonin)
- EDNRB (endothelin receptor type B)
- ERCC5 (ERCC excision repair 5, endonuclease)
- FAM13A (family with sequence similarity 13 member A)
- FRZB (frizzled related protein)
- FZD6 (frizzled class receptor 6)
- HGF (hepatocyte growth factor)
- IGF1R (insulin like growth factor 1 receptor)
- IL6R (interleukin 6 receptor)
- LAPTM5 (lysosomal protein transmembrane 5)
- MAF (MAF bZIP transcription factor)
- MCM5 (minichromosome maintenance complex component 5)
- MET (MET proto-oncogene, receptor tyrosine kinase)
- MTSS1 (MTSS I-BAR domain containing 1)
- MUC1 (mucin 1, cell surface associated)
- NCAM1 (neural cell adhesion molecule 1)
- PABPC4 (poly(A) binding protein cytoplasmic 4)
- PAX5 (paired box 5)
- PIM1 (Pim-1 proto-oncogene, serine/threonine kinase)
- PTEN (phosphatase and tensin homolog)
- RAD52 (RAD52 DNA repair protein)
- SEPTIN9 (septin 9)
- SMPDL3B (sphingomyelin phosphodiesterase acid like 3B)
- SYK (spleen associated tyrosine kinase)
- VAV2 (vav guanine nucleotide exchange factor 2)
- VAV3 (vav guanine nucleotide exchange factor 3)
- WNT10B (Wnt family member 10B)
- WNT5A (Wnt family member 5A)
- WNT6 (Wnt family member 6)
- XRCC3 (X-ray repair cross complementing 3)
- XRCC4 (X-ray repair cross complementing 4)
